GO term: extrinsic component of cytoplasmic side of plasma membrane
Species: Drosophila melanogaster
Database: Gene Ontology annotations
Description: The component of a plasma membrane consisting of gene products and protein complexes that are loosely bound to its cytoplasmic surface, but not integrated into the hydrophobic region.
Identifier: GO:0031234
Synonyms: extrinsic to internal leaflet of plasma membrane; extrinsic to internal side of plasma membrane
Parent terms: is a extrinsic component of plasma membrane; part of cytoplasmic side of plasma membrane
Child terms with annotated genes: heterotrimeric G-protein complex (14)
Aspect: cellular component
Evidence codes: IDA direct assay; ISS sequence or structural similarity

Genes annotated directly (10):
- Abl (Abl tyrosine kinase): located in, IDA PMID:1295746
- fu (fused): colocalizes with, IDA PMID:14645371
- kmr (kramer): located in, ISS PMID:31091453
- trio (trio): is active in, IDA PMID:10847683
- Sos (Son of sevenless): located in, IDA PMID:17114045
- mbc (myoblast city): located in, IDA PMID:21389053
- Moe (Moesin): is active in, IDA PMID:34107250
- Rop (Ras opposite): located in, IDA PMID:7917291
- FER (FER tyrosine kinase): located in, IDA PMID:9038371
- cos (costa): colocalizes with, IDA PMID:14645371

Further genes annotated to more specific terms (14):
- CG17760 (uncharacterized protein)
- CG30054 (uncharacterized protein)
- CG43324 (uncharacterized protein)
- cta (concertina)
- Galphaf (G protein alpha subunit f)
- Galphai (G protein alpha subunit i)
- Galphao (G protein alpha subunit o)
- Galphaq (G protein alpha subunit q)
- Galphas (G protein alpha subunit s)
- Gbeta13F (G protein beta subunit 13F)
- Gbeta5 (G protein beta subunit 5)
- Gbeta76C (G protein beta subunit 76C)
- Ggamma1 (G protein gamma subunit 1)
- Ggamma30A (G protein gamma subunit 30A)
